GO term: mRNA cap binding
Species: Aspergillus nidulans FGSC A4
Database: Gene Ontology annotations
Description: Binding to a 7-methylguanosine (m7G) group or derivative located at the 5' end of an mRNA molecule.
Identifier: GO:0098808
Parent terms: is a RNA cap binding; is a mRNA binding
Aspect: molecular function
Evidence codes: IEA electronic annotation

Genes annotated directly (1):
- AN7540: enables, IEA
